# SNARE binding (GO:0000149)

Organism: Mus musculus
Source: miEAA, GO Annotations indirect mature

microRNAs (125):
- mmu-miR-344f-5p
- mmu-miR-760-5p
- mmu-miR-323-5p
- mmu-miR-3092-3p
- mmu-miR-205-5p
- mmu-miR-301b-3p
- mmu-miR-298-5p
- mmu-miR-34a-5p
- mmu-miR-5099
- mmu-miR-3102-3p
- mmu-miR-741-3p
- mmu-miR-3085-3p
- mmu-miR-374b-5p
- mmu-miR-466f-3p
- mmu-miR-466q
- mmu-miR-7b-5p
- mmu-miR-1193-3p
- mmu-miR-669c-3p
- mmu-miR-297b-5p
- mmu-miR-149-5p
- mmu-miR-29c-3p
- mmu-miR-369-3p
- mmu-miR-692
- mmu-miR-7a-1-3p
- mmu-miR-873a-5p
- mmu-miR-34b-5p
- mmu-miR-703
- mmu-miR-758-3p
- mmu-miR-19a-3p
- mmu-miR-290a-5p
- mmu-miR-466e-3p
- mmu-miR-344e-3p
- mmu-miR-667-3p
- mmu-miR-743b-3p
- mmu-miR-10a-5p
- mmu-miR-770-3p
- mmu-miR-3082-5p
- mmu-miR-181a-5p
- mmu-miR-696
- mmu-miR-129-5p
- mmu-miR-185-5p
- mmu-miR-425-5p
- mmu-miR-1981-5p
- mmu-miR-17-5p
- mmu-miR-182-5p
- mmu-miR-223-3p
- mmu-miR-1843a-5p
- mmu-miR-136-5p
- mmu-miR-24-3p
- mmu-miR-665-3p
- mmu-miR-3064-5p
- mmu-miR-3067-5p
- mmu-miR-669m-3p
- mmu-miR-338-3p
- mmu-miR-207
- mmu-miR-3110-3p
- mmu-miR-743a-3p
- mmu-miR-133a-3p
- mmu-miR-190a-5p
- mmu-miR-3473a
- mmu-miR-466k
- mmu-miR-3060-3p
- mmu-miR-411-5p
- mmu-let-7b-5p
- mmu-miR-3110-5p
- mmu-miR-299a-3p
- mmu-miR-323-3p
- mmu-miR-466l-5p
- mmu-miR-29a-3p
- mmu-miR-9-5p
- mmu-miR-7a-2-3p
- mmu-miR-677-5p
- mmu-miR-760-3p
- mmu-miR-21a-3p
- mmu-miR-568
- mmu-miR-3089-5p
- mmu-miR-351-5p
- mmu-miR-1971
- mmu-miR-467g
- mmu-miR-1903
- mmu-miR-10b-5p
- mmu-miR-709
- mmu-miR-124-3p
- mmu-miR-340-5p
- mmu-miR-203-3p
- mmu-miR-466n-3p
- mmu-miR-882
- mmu-miR-362-5p
- mmu-miR-466d-3p
- mmu-miR-297a-5p
- mmu-miR-139-5p
- mmu-miR-324-3p
- mmu-miR-1195
- mmu-miR-19b-3p
- mmu-miR-669f-3p
- mmu-miR-26a-5p
- mmu-miR-5135
- mmu-miR-434-3p
- mmu-miR-297c-5p
- mmu-miR-1199-5p
- mmu-miR-466d-5p
- mmu-miR-541-5p
- mmu-miR-804
- mmu-miR-466a-3p
- mmu-miR-362-3p
- mmu-miR-878-3p
- mmu-miR-292a-5p
- mmu-miR-329-3p
- mmu-miR-34c-5p
- mmu-miR-344d-3p
- mmu-miR-5125
- mmu-miR-125a-5p
- mmu-miR-320-3p
- mmu-miR-30e-5p
- mmu-miR-15a-5p
- mmu-miR-29b-3p
- mmu-miR-467f
- mmu-miR-1967
- mmu-miR-410-3p
- mmu-miR-339-5p
- mmu-miR-466i-5p
- mmu-miR-451a
- mmu-miR-466i-3p
- mmu-miR-346-5p
- mmu-miR-297b-3p
